Organism: Mus musculus
Source: Mouse Genome Informatics, Mammalian Phenotype annotations of single-gene genotypes

Genes whose perturbation gives this phenotype (8):
- Antxr2 (anthrax toxin receptor 2): Antxr2<tm1.1Jkit>/Antxr2<tm1.1Jkit> PMID:22529944
- Fgg (fibrinogen gamma chain): Fgg<tm1Fjc>/Fgg<tm1Fjc> PMID:11891199
- Foxa2 (forkhead box A2): Foxa2<tm1Dnl>/Foxa2<+> PMID:8069910
- Itgb3 (integrin beta 3): Itgb3<tm1Hyn>/Itgb3<tm1Hyn> PMID:9916135; Itgb3<tm1Hyn>/Itgb3<tm1Hyn> PMID:16317099
- Mecom (MDS1 and EVI1 complex locus): Mecom<Jbo>/Mecom<+> PMID:17029558
- Slc13a1 (solute carrier family 13 (sodium/sulfate symporters), member 1): Slc13a1<tm1Mark>/Slc13a1<tm1Mark> PMID:14578452
- Stat5b (signal transducer and activator of transcription 5B): Stat5b<tm1Hwd>/Stat5b<tm1Hwd> PMID:9207075
- Tyr (tyrosinase): Tyr<c-47H>/Tyr<c-47H>

Phenotype: increased miscarriage rate
increase in the frequency of a natural or accidental termination of a pregnancy at a stage where the embryo or the fetus is incapable of surviving independently of the mother
Identifier: MP:0031434
Synonyms: elevated miscarriage rate; increased spontaneous abortion rate
Parent terms: is a abnormal miscarriage rate
